Organism: Homo sapiens
Source: Harmonizome dataset ESCAPE Omics Signatures of Genes and Proteins for Stem Cells
Set type: PubMedID
Association: gene-PubMedID associations by PubMedID of publication reporting gene signature
Measurement: association by data aggregation

Genes (7):
CCNA2 LDHA RB1 RBL1 TDP1 TDP2 TFDP2

Set: Protein_E2F4_20946988
Study: PMID:20946988
